Disease: Pelizaeus-Merzbacher disease
Species: Rattus norvegicus
Database: Alliance of Genome Resources disease annotations
Description: A hypomyelinating leukodystrophy characterized by impaired myelin formation, nystagmus, spastic quadriplegia, ataxia, and developmental delay that has material basis in mutation in the PLP1 gene on chromosome Xq22.
Identifier: DOID:3210
Synonyms: Cockayne Pelizaeus Merzbacher Disease; diffuse familial brain sclerosis; HLD1; hypomyelinating leukodystrophy 1; PMD; sudanophilic leukodystrophy
Parent terms: is a hypomyelinating leukodystrophy; is a X-linked recessive disease
Evidence codes: IEA electronic annotation

Associated genes (1):
- Plp1 (proteolipid protein 1): implicated via orthology, IEA based on PLP1 (Hsa), Plp1 (Mmu)
